Organism: Homo sapiens
Source: Enrichr library Enrichr Users Contributed Lists 2020
Set type: gene lists contributed by users
Resource: https://maayanlab.cloud/Enrichr

Genes (28):
- ITGB2 (integrin subunit beta 2)
- TP53BP1 (tumor protein p53 binding protein 1)
- GRM8 (glutamate metabotropic receptor 8)
- PTPRC (protein tyrosine phosphatase receptor type C)
- HERC1 (HECT and RLD domain containing E3 ubiquitin protein ligase family member 1)
- EDN1 (endothelin 1)
- BCL2L1 (BCL2 like 1)
- P2RY12 (purinergic receptor P2Y12)
- CXCL5 (C-X-C motif chemokine ligand 5)
- SPO11 (SPO11 initiator of meiotic double strand breaks)
- GPR17 (G protein-coupled receptor 17)
- ELANE (elastase, neutrophil expressed)
- PLK5 (polo like kinase 5 (inactive))
- CCR4 (C-C motif chemokine receptor 4)
- CXCL1 (C-X-C motif chemokine ligand 1)
- GRM7 (glutamate metabotropic receptor 7)
- PIK3C3 (phosphatidylinositol 3-kinase catalytic subunit type 3)
- CXCL6 (C-X-C motif chemokine ligand 6)
- IL4 (interleukin 4)
- FGF7 (fibroblast growth factor 7)
- CXCL3 (C-X-C motif chemokine ligand 3)
- FLT4 (fms related receptor tyrosine kinase 4)
- GRIN2A (glutamate ionotropic receptor NMDA type subunit 2A)
- BUB1 (BUB1 mitotic checkpoint serine/threonine kinase)
- DCLK3 (doublecortin like kinase 3)
- CXCL2 (C-X-C motif chemokine ligand 2)
- PIK3CD (phosphatidylinositol-4,5-bisphosphate 3-kinase catalytic subunit delta)
- BCL2 (BCL2 apoptosis regulator)

Gene list: normalized Als
